regulation of sodium ion transmembrane transport
Sus scrofa, Gene Ontology annotations

Any process that modulates the frequency, rate or extent of sodium ion transmembrane transport.

Identifier: GO:1902305
Synonyms: regulation of sodium ion membrane transport
Parent terms: is a regulation of sodium ion transport; is a regulation of monoatomic cation transmembrane transport
Regulates: regulates sodium ion transmembrane transport
Child terms with annotated genes: negative regulation of sodium ion transmembrane transport (4); positive regulation of sodium ion transmembrane transport (6); regulation of sodium ion export across plasma membrane (5); regulation of sodium ion import across plasma membrane (2); regulation of sodium ion transmembrane transporter activity (1)
Aspect: biological process
Evidence codes: IEA electronic annotation; ISS sequence or structural similarity

Genes annotated directly (1):
- BPIFA1 (BPI fold containing family A member 1): involved in, IEA; ISS

Genes annotated directly: involved in, IEA (6):
- PTPN3 (protein tyrosine phosphatase non-receptor type 3)
- CAV3 (caveolin 3)
- CDK5RAP1 (CDK5 regulatory subunit associated protein 1)
- RANGRF (RAN guanine nucleotide release factor)
- NEDD4L (NEDD4 like E3 ubiquitin protein ligase)
- WNK1 (WNK lysine deficient protein kinase 1)

Further genes annotated to more specific terms (9):
- A0A5G2QQF7
- ATP1B1 (ATPase Na+/K+ transporting subunit beta 1)
- ATP1B2 (ATPase Na+/K+ transporting subunit beta 2)
- COMMD1 (copper metabolism domain containing 1)
- FXYD1 (FXYD domain containing ion transport regulator 1)
- FXYD3 (FXYD domain containing ion transport regulator 3)
- OSR1 (odd-skipped related transcription factor 1)
- PCSK9 (proprotein convertase subtilisin/kexin type 9)
- TRPV4 (transient receptor potential cation channel subfamily V member 4)
